# abnormal retinol level

Organism: Mus musculus (genes given as human orthologs)
Source: Harmonizome dataset MPO Gene-Phenotype Associations
Set type: phenotype
Association: gene-phenotype associations from phenotyping studies of knockout mice
Measurement: association by various assays depending on phenotype

any anomaly in the concentration of retinol, which plays an essential role in metabolic functioning of the retina, and growth and differentiation (Mammalian Phenotype Ontology, MP_0011234)

Genes (9):
- LRAT (lecithin retinol acyltransferase)
- RBP1 (retinol binding protein 1)
- RBP2 (retinol binding protein 2)
- RBP4 (retinol binding protein 4)
- RDH16 (retinol dehydrogenase 16)
- RHO (rhodopsin)
- SIK3 (SIK family kinase 3)
- STRA6 (signaling receptor and transporter of retinol STRA6)
- TTR (transthyretin)

Link: http://www.informatics.jax.org/searches/Phat.cgi?id=MP:0011234
